# chemical compound accumulation: increased (fluconazole)

Organism: Saccharomyces cerevisiae S288C
Source: Saccharomyces Genome Database phenotype annotations

Genes whose perturbation gives this phenotype (1):
- TRA1 (histone acetyltransferase TRA1): null, classical genetics, increased intracellular accumulation of fluconazole; assayed using a fluorescent probe PMID:37889998

Parent terms: is a chemical compound accumulation: increased
